Gene list: PMC6658087 F9
Species: Homo sapiens
Database: Enrichr library PFOCR Pathways 2023
Study: PMC6658087
Set type: genes read from a pathway figure of a published paper
Resource: https://pfocr.wikipathways.org/

Genes (22):
- CPT2 (carnitine palmitoyltransferase 2)
- CYC1 (cytochrome c1)
- CYCS (cytochrome c, somatic)
- DNAJA3 (DnaJ heat shock protein family (Hsp40) member A3)
- DNAJC15 (DnaJ heat shock protein family (Hsp40) member C15)
- FABP3 (fatty acid binding protein 3)
- FABP4 (fatty acid binding protein 4)
- HK2 (hexokinase 2)
- KEAP1 (kelch like ECH associated protein 1)
- MFN2 (mitofusin 2)
- MPC1 (mitochondrial pyruvate carrier 1)
- MPC2 (mitochondrial pyruvate carrier 2)
- MTFP1 (mitochondrial fission process 1)
- SLC25A3 (solute carrier family 25 member 3)
- SLC25A30 (solute carrier family 25 member 30)
- SLC25A51 (solute carrier family 25 member 51)
- SLC27A1 (solute carrier family 27 member 1)
- SLC2A4 (solute carrier family 2 member 4)
- SLC38A4 (solute carrier family 38 member 4)
- TIMM23 (translocase of inner mitochondrial membrane 23)
- TIMM50 (translocase of inner mitochondrial membrane 50)
- TOMM5 (translocase of outer mitochondrial membrane 5)
